# KMS-27

Organism: Homo sapiens
Source: Enrichr library DepMap CRISPR GeneDependency CellLines 2023
Set type: genes whose CRISPR knockout reduces the fitness of a cancer cell line
Resource: https://depmap.org/

Genes (438):
CDIN1, FAF2, BAMBI, C16orf86, UBIAD1, BRPF1, ZNF695, ISCA1, NSMCE1, SHOC2, CACNB3, STX4, HERPUD1, GPI, HAPLN2, AKIRIN1, VPS45, TAF5L, IKZF3, RELB, ZNF384, SETD2, OR1D5, ATP6V0E1, STN1,
ARID3B, DDA1, CLK2, CCM2, METTL23, ZNF284, CD276, OR6C6, SP1, EFR3A, KRTAP4-3, LGALS9B, MIOS, DPH1, MED24, MANF, UXS1, THAP12, RBSN, HDAC1, SMARCD1, ZNF217, TCF3, EPSTI1, VMA21,
CS, SLX4, DDX19A, CASC3, PRAMEF18, RBM10, CELF1, H2AC8, CAD, MED10, WDR59, C8orf33, SCNM1, HNRNPR, HNRNPA1L2, KRTAP10-9, GPATCH8, NAMPT, ANKRD11, SLX9, PHF12, OST4, TPK1, CEP350, CCNC,
SPAG5, SLAMF9, BMF, OR8A1, IKBKG, TEN1, BRD7, CHD8, TAF13, RAB6A, FDX1, LCMT1, RBM12, ARF6, ZNF625, SH3BP5L, LEMD3, ENSA, DOT1L, NFATC2IP, TUBE1, LLPH, HDAC2, PRDM1, MARCHF5,
RANBP1, CDV3, RGP1, LGALS9, KRABD5, NFKB1, NBPF3, PSTK, FAM50A, SIK3, VPS16, SFTA2, MT1G, PTP4A1, SDHAF4, MED15, USF2, POU2AF1, PRKAR1A, TMEM127, CUL2, NONO, DRAP1, RHEBL1, MAPK6,
SUCLA2, BTAF1, ARID2, SPATA31A7, ELOA, SUZ12, DRG1, CAB39, CDK6, SLC38A2, AZIN1, ALG3, EPC1, KAT7, PIK3CA, PRR30, UBE2J2, RHOA, ATIC, VPS54, USP32, UBXN7, LRRC37A2, FEM1B, FBLIM1,
CEP55, MAPK1, SNRNP48, MED19, PNISR, MRPL24, UBE2J1, BAP1, RPRD1B, MIX23, PFDN4, ATP5PO, NMNAT1, INO80D, SVBP, IGF1R, TNNT2, XBP1, GLRX5, MYB, CNOT2, NFE2L3, COX6A2, UBR5, IGLON5,
CIMAP3, LRRC37B, GCSH, OR10A4, PGP, MYBL2, MACIR, PRB2, AMY2A, TTC14, PRDX2, OR1E2, JMJD6, CEP85, TADA3, TXNDC17, SAP130, ORC3, SMAD7, LIPT1, FURIN, DET1, GART, IBA57, FPGS,
ULK1, ATXN2, DROSHA, FAM91A1, TFAP4, TRIM28, SLC25A5, COP1, VPS53, IRF4, TPM4, PRAMEF20, DHODH, NCOA5, VPS8, CDC25B, PHIP, EP300, ADH5, CTAGE9, RELA, ADSS2, YPEL1, ATP5MC2, CARM1,
KDSR, ATP1B3, SMS, DERL2, EDC4, CA5A, CEND1, ITPK1, EMC4, AQP7, MBNL1, UAP1, IFITM2, DLST, MTF1, PDZK1, PRKRIP1, IKBKB, ZMYND8, DPM2, MED13L, AK2, EEFSEC, IMPDH2, ANXA9,
ATXN7L3, SUPT20H, UFL1, ATP2C1, TASP1, SLC2A1, GADD45B, AUP1, MAPKAP1, DUXA, RER1, KAT2A, PYM1, TRIB1, TADA1, TXNRD1, C9orf78, CTBP2, RAF1, SDHAF1, EMC1, XAGE3, SEPTIN14, GZMH, TBC1D22B,
UMPS, UBE4B, UBA5, RICTOR, FAM120A, PFAS, GPIHBP1, UFC1, PPIH, SDHB, HECTD1, ZFAND5, KIF18B, TAF6L, TBL1XR1, DPM3, RPS6KA3, SINHCAF, LSM12, NFKBIE, CEP43, IPPK, DICER1, GLS, DUSP22,
TEF, IRS2, WAC, METTL15, CCDC6, MORF4L1, ZNF322, CIT, GGTLC1, TMEM131, MTHFD1, DMXL1, CHUK, BATF3, UBAP2L, ARHGAP45, MSI2, PIM2, CTDNEP1, SEPHS2, HES7, SLC25A38, GOT2, CPD, XRCC2,
EXOC2, UFSP2, UROS, AP3S1, STXBP3, RBM12B, DLD, ASCC3, FOXO3, OR4C46, JUNB, UFM1, KLHL11, IDH3A, SUPT7L, CRAMP1, BCL2, PRRC2A, PPCS, CPAMD8, RBM15, LENG1, GLMN, PAN2, SHLD2,
TMEM230, ALG9, CDK13, ENO1, TIPARP, DHX30, MAPKAPK5, TUBD1, RPP25L, GPR137, SSBP3, STK40, ELOF1, UGP2, HNRNPA1, OR2T2, REV3L, MED7, PAXIP1, NFYA, OLFML3, TSEN34, EDEM2, LCE3A, TMEM167A,
UPK2, SUCLG1, PGPEP1, PTTG1, SETDB1, MAFG, THRAP3, PBX2, PHF6, UBE2G2, POT1, NRAS, SELENOK, ERCC4, TOX4, CEPT1, RAC3, USP6, THOC6, OR7G2, GLRX3, UBE2V1, G6PD, MXRA7, KBTBD2,
TTC7A, NFKBIB, CNBP, GTF2H5, OR10C1, ARPP19, HK2, UBE2Q1, NFE2L2, NASP, SLC20A1, MEAF6, LST1, PDCD5, RTTN, SLC4A7, ALG12, TADA2B, PTMS, ARID1A, RPRD2, KRTAP10-1, EHMT2, CPOX, DPM1,
VPS52, CBFB, CTRB2, SYNCRIP, CHTOP, EIF4H, MED23, NSRP1, IRF2, MT2A, LIAS, STAG2, LYPLA2
